Organism: Canis lupus familiaris
Source: Gene Ontology annotations
Aspect: molecular function
Evidence codes: IBA biological aspect of ancestor; IEA electronic annotation

Genes annotated directly (3):
- DYNC2I1: enables, IEA; IBA
- HOOK3 (hook microtubule tethering protein 3): enables, IEA
- DYNC1I2: enables, IEA

Genes annotated directly: enables, IBA; IEA (6):
DNAI1, DNAI2, DNAI3, DNAI4, DYNC1I1, DYNC2I2

GO term: dynein light chain binding
Binding to a light chain of the dynein complex.
Identifier: GO:0045503
Parent terms: is a protein binding
